Organism: Homo sapiens
Source: Gene Ontology annotations
Aspect: molecular function
Evidence codes: IDA direct assay; IEA electronic annotation; IMP mutant phenotype; TAS traceable author statement

Genes annotated directly (4):
- MDH1 (malate dehydrogenase 1): enables, TAS PMID:8786100
- ME1: enables, IMP PMID:23334421; IDA PMID:7622060; IDA PMID:8187880; IEA
- ME2: enables, IMP PMID:23334421; IEA
- ME3: enables, IDA PMID:7818469; IEA

GO term: malic enzyme activity
Catalysis of the oxidative decarboxylation of malate with the concomitant production of pyruvate.
Identifier: GO:0004470
Parent terms: is a malate dehydrogenase activity
Child terms with annotated genes: malate dehydrogenase (decarboxylating) (NAD+) activity (1); malate dehydrogenase (decarboxylating) (NADP+) activity (3)
